# adaptation of rhodopsin mediated signaling (GO:0016062)

Organism: Mus musculus
Source: miEAA, GO Annotations indirect mature

microRNAs (18):
mmu-miR-136-5p mmu-miR-1903 mmu-miR-1928 mmu-miR-1931 mmu-miR-203-3p mmu-miR-204-5p mmu-miR-211-5p mmu-miR-221-3p mmu-miR-222-3p mmu-miR-3064-3p mmu-miR-3065-5p mmu-miR-343 mmu-miR-3473c mmu-miR-376c-3p mmu-miR-509-5p mmu-miR-693-5p mmu-miR-742-3p mmu-miR-880-3p
